Gene list: NUAK2 human kinase ARCHS4 coexpression
Species: Homo sapiens
Database: Enrichr library ARCHS4 Kinases Coexp
Set type: genes whose expression correlates most with the named gene across public RNA-seq samples
Resource: http://amp.pharm.mssm.edu/archs4

Genes (299):
ABCA7, ABTB1, AC018755.18, ADAM8, ADGRE2, ADGRE3, ADGRE5, ADGRG3, AKNA, ALPL, AOAH, AP5B1, APBB1IP, APOBEC3A, AQP9, ARAP1, ARAP3, ARHGAP25, ARHGAP27, ARHGAP30, ARHGAP4, ARHGAP45, ARHGAP9, ARHGEF1, ARHGEF18,
ARRB2, ATG16L2, B3GNT8, BCL6, BST1, BTN3A1, C10orf105, C11orf21, C19orf38, C5AR1, CCDC88B, CCR3, CD300LB, CD37, CD79A, CDC42SE1, CEACAM3, CEACAM4, CFP, CHST15, CLEC4E, CLEC7A, CNN2, CORO1A, COTL1,
CPPED1, CSF2RB, CSF3R, CSK, CTB-133G6.1, CTD-2207O23.3, CTD-3088G3.8, CTSS, CXCR1, CXCR2, CYBC1, CYP4F3, CYTH4, DEF6, DEF8, DENND1C, DENND3, DLK1, DLL1, DOCK8, DOK3, DPEP2, DYSF, EFHD2, EVI2B,
FAM110A, FAM157A, FAM53B, FCGR3A, FCGR3B, FCMR, FCN1, FCRL1, FFAR2, FGD2, FGD3, FGL2, FGR, FKBP8, FLOT2, FMNL1, FPR1, FPR2, FRAT1, FRAT2, GCA, GIMAP1-GIMAP5, GIMAP8, GLT1D1, GMIP,
GNAI2, GPBAR1, GPSM3, GRK2, GRK6, H3-3A, HCAR2, HCG27, HCK, HCLS1, HK3, HLA-A, HLA-B, HLA-C, HLA-E, HRH2, HVCN1, ICAM3, IFITM2, IGHD, IGLC6, IL16, IL17RA, IL1R2, IL4R,
IL6R, IRF1, IRF9, ITGAX, ITGB2, ITM2B, JAK3, JAML, KCNE3, KDM6B, KIAA0040, KLF2, LAPTM5, LFNG, LILRA1, LILRA2, LILRA5, LILRA6, LILRB2, LILRB3, LIMD2, LIMK2, LITAF, LLNLF-173C4.2, LPAR2,
LRCH4, LRP10, LRRC25, LSP1, LST1, LY9, LYN, MAP3K14, MAP3K3, MBOAT7, MED25, MEFV, MMP25, MNDA, MOB3A, MPEG1, MSRB1, MX2, MXD1, MYD88, MYO1F, NADK, NBEAL2, NCF1, NCF1B,
NCF1C, NCF2, NCF4, NFAM1, NHSL2, NLRC4, NLRP1, NLRP12, NLRP6, NOD2, OR52K3P, OSCAR, P2RY13, PADI4, PHOSPHO1, PIK3CD, PILRA, PLBD1, PLCB2, PLEKHG3, PPM1M, PPP1R18, PREX1, PRKD2, PRMT2IP,
PROK2, PRSS33, PSD4, PSTPIP1, PTAFR, PTPN6, PTPRJ, PXN, R3HDM4, RAB43, RAC2, RARA, RASGRP2, RASGRP4, RASSF2, RASSF5, RGS14, RGS19, RGS2, RIPOR2, RNF149, RNF166, RNPEPL1, RP11-206L10.2, RP11-34P13.15,
RP11-34P13.16, RP11-564A8.8, RP4-669L17.8, RPS6KA1, S100A9, S1PR4, SAP25, SECTM1, SELL, SELPLG, SEMA4D, SH2B2, SH2D3C, SH3BP1, SH3BP2, SHISA5, SHKBP1, SIGLEC10, SIGLEC14, SIGLEC5, SIGLEC9, SIPA1, SIRPB1, SIRPB2, SLC11A1,
SLC12A9, SLC44A2, SLC45A4, SLC46A2, SLC9A8, SMAP2, SPI1, SSH2, STARD5, STAT5B, STAT6, STK40, STXBP2, SYTL1, TAGAP, TBC1D10C, TCIRG1, TFEB, THEMIS2, TLR1, TLR2, TLR6, TLR8, TMEM154, TMEM71,
TNFRSF10C, TNFRSF1A, TNFRSF1B, TRANK1, TRAPPC14, TREM1, TREML2, TREML3P, TXNIP, TYK2, VASP, VNN2, VPREB3, VSIR, WAS, WIPF1, WWP2, XKR8, XPO6, YPEL3, ZBP1, ZBTB7B, ZDHHC18, ZNF467
